# autosomal recessive limb-girdle muscular dystrophy type 2Q

Organism: Homo sapiens
Source: Alliance of Genome Resources disease annotations
Evidence codes: IAGP association of genotype and phenotype

An autosomal recessive limb-girdle muscular dystrophy that has material basis in homozygous mutation in the PLEC1 gene.

Associated genes (1):
- PLEC (plectin): implicated, IAGP

Identifier: DOID:0110285
Synonyms: autosomal recessive limb-girdle muscular dystrophy 17; autosomal recessive limb-girdle muscular dystrophy due to plectin deficiency; LGMD2Q; LGMDR17; limb-girdle muscular dystrophy, type 2Q
Parent terms: is a autosomal recessive limb-girdle muscular dystrophy
